# threonine transport

Organism: Gallus gallus
Source: Gene Ontology annotations
Aspect: biological process
Evidence codes: IEA electronic annotation

The directed movement of threonine, (2R*,3S*)-2-amino-3-hydroxybutanoic acid, into, out of or within a cell, or between cells, by means of some agent such as a transporter or pore.

Genes annotated directly (1):
- SLC1A4 (solute carrier family 1 member 4): involved in, IEA

Identifier: GO:0015826
Parent terms: is a neutral amino acid transport; is a carboxylic acid transport; is a nitrogen compound transport
